# Eptifibatide

Organism: Homo sapiens
Source: DSigDB
Evidence: approved drug, PubChem bioassay activity

Targets (2):
- ITGB3 (integrin subunit beta 3): IC50 0.14 uM
- ITGA2B (integrin subunit alpha 2b): IC50 0.14 uM
